Organism: Mus musculus
Source: miEAA, GO Annotations indirect mature

microRNAs (12):
mmu-miR-149-5p, mmu-miR-124-3p, mmu-miR-19b-3p, mmu-miR-137-3p, mmu-miR-15a-5p, mmu-miR-214-3p, mmu-miR-92a-3p, mmu-miR-146a-3p, mmu-miR-146a-5p, mmu-miR-340-5p, mmu-miR-26a-5p, mmu-miR-455-5p

microRNA set: negative regulation of retinoic acid receptor signaling pathway (GO:0048387)
